# abnormal sertoli cell development

Organism: Mus musculus (genes given as human orthologs)
Source: Harmonizome dataset MPO Gene-Phenotype Associations
Set type: phenotype
Association: gene-phenotype associations from phenotyping studies of knockout mice
Measurement: association by various assays depending on phenotype

anomalous differentiation of cells that support germ cell differentiation in males (Mammalian Phenotype Ontology, MP_0004109)

Genes (7):
- AKAP9 (A-kinase anchoring protein 9)
- CLCN2 (chloride voltage-gated channel 2)
- FGF9 (fibroblast growth factor 9)
- KISS1 (KiSS-1 metastasis suppressor)
- NR0B1 (nuclear receptor subfamily 0 group B member 1)
- SIRT1 (sirtuin 1)
- SLC14A1 (solute carrier family 14 member 1 (Kidd blood group))

Link: http://www.informatics.jax.org/searches/Phat.cgi?id=MP:0004109
